# DOK4

Organism: Homo sapiens
Source: Enrichr library BioPlex 2017
Set type: proteins that physically interact with the named protein or belong to its complex
Resource: http://bioplex.hms.harvard.edu/

Genes (19):
CWC22, SMARCAD1, ANK3, FHL2, SUPT5H, HMG20A, SUPT4H1, PBK, GSE1, PHKG2, AHCYL2, PHKA2, MIER1, RCOR1, PHKB, RCOR3, KBTBD7, AHCYL1, KBTBD6
